iModulon: PvdS iModulon
Species: Pseudomonas aeruginosa PAO1
Database: iModulonDB, dataset precise411
Regulator: PvdS
Function: Pyoverdine synthesis
Category: Biosynthetic Gene Cluster
Overlap with the known regulon: precision 30%, recall 71%
Method: independent component analysis of an RNA expression compendium
Expression variance explained: 2.13%

Member genes:
- hemO (PA0672): heme oxygenase [Inorganic ion transport and metabolism]
- toxR (PA0707): transcriptional regulator ToxR
- PA1233: hypothetical protein [Function unknown]
- PA2384: hypothetical protein [Inorganic ion transport and metabolism]
- pvdQ (PA2385): acyl-homoserine lactone acylase PvdQ [Function unknown]
- pvdA (PA2386): L-ornithine N5-oxygenase [Secondary metabolites biosynthesis, transport, and catabolism]
- pvdR (PA2389): pyoverdine biosynthesis protein PvdR [Cell wall/membrane/envelope biogenesis]
- pvdT (PA2390): pyoverdine biosynthesis protein PvdT [Defense mechanisms]
- opmQ (PA2391): hypothetical protein [Cell wall/membrane/envelope biogenesis]
- pvdP (PA2392): pyoverdine biosynthesis protein PvdP [Function unknown]
- PA2393: dipeptidase [Amino acid transport and metabolism]
- pvdN (PA2394): pyoverdine biosynthesis protein PvdN [Amino acid transport and metabolism]
- pvdO (PA2395): pyoverdine biosynthesis protein PvdO [Function unknown]
- pvdF (PA2396): pyoverdine synthetase F [Nucleotide transport and metabolism]
- pvdE (PA2397): pyoverdine biosynthesis protein PvdE [Inorganic ion transport and metabolism]
- fpvA (PA2398): ferripyoverdine receptor [Cell wall/membrane/envelope biogenesis]
- pvdD (PA2399): pyoverdine synthetase D [Secondary metabolites biosynthesis, transport, and catabolism]
- pvdJ (PA2400): pyoverdine biosynthesis protein PvdJ [Secondary metabolites biosynthesis, transport, and catabolism]
- PA2402: peptide synthase [Secondary metabolites biosynthesis, transport, and catabolism]
- PA2403: hypothetical protein [Function unknown]
- PA2408: ABC transporter ATP-binding protein [Inorganic ion transport and metabolism]
- PA2409: ABC transporter permease [Inorganic ion transport and metabolism]
- PA2410: hypothetical protein [Inorganic ion transport and metabolism]
- PA2411: thioesterase [Secondary metabolites biosynthesis, transport, and catabolism]
- PA2412: hypothetical protein [Function unknown]
- pvdH (PA2413): diaminobutyrate--2-oxoglutarate aminotransferase [Amino acid transport and metabolism]
- pvdL (PA2424): peptide synthase [Lipid transport and metabolism]
- pvdG (PA2425): pyoverdine biosynthesis protein PvdG [Secondary metabolites biosynthesis, transport, and catabolism]
- pvdS (PA2426): extracytoplasmic-function sigma-70 factor [Transcription]
- PA2427: hypothetical protein
- PA2531: aminotransferase [Amino acid transport and metabolism]
- PA4709: hemin degrading factor [Inorganic ion transport and metabolism]
- phuR (PA4710): heme/hemoglobin uptake outer membrane receptor PhuR [Inorganic ion transport and metabolism]
